Transcription factor: Myog (myogenin)
Species: Rattus norvegicus
Database: TFLink, small- and large-scale evidence

Targets (1):
Chrng
